# lysosomal storage disease

Organism: Xenopus tropicalis
Source: Alliance of Genome Resources disease annotations
Further genes annotated only to more specific terms: 412
Evidence codes: IEA electronic annotation

An inherited metabolic disorder that involve an abnormal accumulation of substances inside the lysosome resulting from defects in lysosomal function.

Associated genes (19):
- aga (aspartylglucosaminidase): implicated via orthology, IEA based on AGA (Hsa)
- clcn7 (chloride channel, voltage-sensitive 7): implicated via orthology, IEA based on CLCN7 (Hsa), clcn7 (Dre)
- ctsa (cathepsin A): implicated via orthology, IEA based on CTSA (Hsa)
- gga1 (golgi-associated, gamma adaptin ear containing, ARF binding protein 1): implicated via orthology, IEA based on Gga (Dme)
- gga3 (golgi-associated, gamma adaptin ear containing, ARF binding protein 3): implicated via orthology, IEA based on Gga (Dme)
- gla (galactosidase alpha): implicated via orthology, IEA based on Gla (Rno)
- hexb (hexosaminidase B (beta polypeptide)): implicated via orthology, IEA based on hexb (Dre)
- MGC69309 (MGC69309 protein): implicated via orthology, IEA based on laat-1 (Cel)
- mitf (melanocyte inducing transcription factor): implicated via orthology, IEA based on Mitf (Dme)
- slc17a5 (solute carrier family 17 member 5): implicated via orthology, IEA based on Slc17a5 (Mmu)
- slc66a1 (solute carrier family 66 member 1): implicated via orthology, IEA based on laat-1 (Cel)
- slc66a1l (solute carrier family 66 member 1 like): implicated via orthology, IEA based on laat-1 (Cel)
- tfe3 (transcription factor binding to IGHM enhancer 3): implicated via orthology, IEA based on Mitf (Dme)
- tfeb (transcription factor EB): implicated via orthology, IEA based on Mitf (Dme)
- tfec (transcription factor EC): implicated via orthology, IEA based on Mitf (Dme)
- tmem44 (transmembrane protein 44): implicated via orthology, IEA based on laat-1 (Cel)
- vps16 (VPS16, CORVET/HOPS core subunit): implicated via orthology, IEA based on vps16 (Dre)
- XB5903316 (provisional ortholog of solute carrier family 66 member 1): implicated via orthology, IEA based on laat-1 (Cel)
- XB5947741 (novel protein similar to pqlc2): implicated via orthology, IEA based on laat-1 (Cel)

Identifier: DOID:3211
Synonyms: disorder of lysosomal enzyme; inborn lysosomal enzyme disorder; lysosomal enzyme disorder; lysosomal enzyme disorders; lysosomal storage diseases; lysosomal storage metabolism disorder
Parent terms: is a inherited metabolic disorder
Child terms with annotated genes: Danon disease (1); aspartylglucosaminuria (1); pycnodysostosis (3); galactosialidosis (1); Schindler disease (1); cystinosis (3); mucopolysaccharidosis (19); beta-mannosidosis (1); Mannosidase Deficiency Diseases (2); Lysosomal Storage Diseases, Nervous System (50); lipid storage disease (386)
